Organism: Mus musculus
Source: Enrichr library MGI Mammalian Phenotype Level 4 2024
Set type: genes associated with a phenotype
Resource: http://www.informatics.jax.org/

Genes (13):
- Wnt5a (WNT family member 5A)
- Trp53 (transformation related protein 53)
- Elf5 (E74-like factor 5)
- Wt1 (WT1 transcription factor)
- Hectd1 (HECT domain E3 ubiquitin protein ligase 1)
- Pkn2 (protein kinase N2)
- Slc31a1 (solute carrier family 31, member 1)
- Gjb2 (gap junction protein, beta 2)
- Rev3l (REV3 like, DNA directed polymerase zeta catalytic subunit)
- Smad1 (SMAD family member 1)
- Commd1 (COMM domain containing 1)
- Lemd2 (LEM domain containing 2)
- Pdgfra (platelet derived growth factor receptor, alpha polypeptide)

Gene set: Abnormal Mesenchyme Morphology MP:0006301
